# inhibition of oocyte maturation variant WBPhenotype:0000106

Organism: Caenorhabditis elegans
Source: WormEnrichr library RNAi Phenotypes WormBase 2018
Set type: genes associated with a phenotype

Genes (26):
- M117.3 (14-3-3 domain-containing protein)
- inx-22 (Innexin)
- kin-2 (cAMP-dependent protein kinase regulatory subunit)
- vab-1 (Ephrin receptor 1)
- sftb-1 (Splicing factor 3B subunit 1 domain-containing protein)
- Y47G6A.25 (uncharacterized protein)
- rpt-3 (putative 26S proteasome regulatory subunit 6B)
- oma-1 (CCCH-type zinc finger protein oma-1)
- F21H12.3 (uncharacterized protein)
- nep-16 (Peptidase M13 N-terminal domain-containing protein)
- dab-1 (PID domain-containing protein)
- goa-1 (Guanine nucleotide-binding protein G(o) subunit alpha)
- efn-2 (Ephrin RBD domain-containing protein)
- stam-1 (Signal transducing adapter molecule 1)
- vav-1 (Protein vav;Protein vav-1)
- warf-1 (ADP-ribosylation factor 1-like 1)
- gpb-1 (Guanine nucleotide-binding protein subunit beta-1;WD_REPEATS_REGION domain-containing protein)
- oma-2 (CCCH-type zinc finger protein oma-2)
- ran-1 (GTP-binding nuclear protein ran-1)
- ptc-1 (Protein patched homolog 1;SSD domain-containing protein)
- ceh-18 (Homeobox protein ceh-18;POU domain protein)
- inx-14 (Innexin-14)
- gsa-1 (Guanine nucleotide-binding protein G(s) subunit alpha)
- ptc-2 (pseudo)
- par-5 (14-3-3 domain-containing protein;14-3-3-like protein 1)
- pkc-1 (Protein kinase C;Protein kinase C-like 1B)
